HAT1 (Homo sapiens): relations recorded in curated interaction databases

HAT1 interacts with AAGAB (BioGRID) [PMID 33961781]; ACAA1 (BioGRID) [PMID 9427644]; ACP3 (IntAct/BioGRID) [PMID 24981860]; AIM2 (IntAct/BioGRID) [PMID 25665578]; AP2M1 (BioGRID) [PMID 26344197]; ARID4B (BioGRID) [PMID 24981860]; ASF1A (IntAct/BioGRID) [PMID 24981860, 26496610, 28514442, 33961781, 35831314]; ASF1B (IntAct/BioGRID) [PMID 20953179, 24981860, 26344197, 28514442, 33961781, 35831314]; ASXL2 (BioGRID) [PMID 36180891]; ATG10 (IntAct/BioGRID) [PMID 20562859]; ATRX (BioGRID) [PMID 24981860]; AZGP1 (IntAct/BioGRID) [PMID 24981860]; BAP1 (IntAct/BioGRID) [PMID 19615732, 19815555, 34591877, 35446349]; BCL11A (BioGRID) [PMID 24981860]; BCL2A1 (BioGRID) [PMID 22615379]; BIRC3 (BioGRID) [PMID 30948266]; BPTF (BioGRID) [PMID 24981860]; BRD4 (BioGRID) [PMID 32416067]; BRMS1L (BioGRID) [PMID 24981860]; C17orf49 (BioGRID) [PMID 24981860]; C9orf78 (BioGRID) [PMID 35241646]; CABIN1 (BioGRID) [PMID 24981860]; CBX3 (BioGRID) [PMID 34079125]; CCAR2 (BioGRID) [PMID 35831314]; CCNF (BioGRID) [PMID 36114006].
HAT1 interacts with CDAN1 (BioGRID) [PMID 24981860]; CDIN1 (BioGRID) [PMID 24981860]; CDK2AP1 (BioGRID) [PMID 24981860]; CDK8 (IntAct) [PMID 29568061]; CENPA (BioGRID) [PMID 34079125]; CFTR (IntAct) [PMID 36012204]; CHAF1A (DIP/BioGRID) [PMID 20080577, 35831314]; CHAF1B (DIP/BioGRID) [PMID 20080577, 35831314]; CHD3 (BioGRID) [PMID 24981860]; CHD4 (BioGRID) [PMID 24981860]; CLEC16A (BioGRID) [PMID 36538041]; CLTC (BioGRID) [PMID 35831314]; COPS5 (IntAct/BioGRID) [PMID 21145461]; COX8A (BioGRID) [PMID 34079125]; CPSF6 (BioGRID) [PMID 35831314]; CRY2 (BioGRID) [PMID 25756610]; CSTA (IntAct/BioGRID) [PMID 24981860]; CUL3 (IntAct/BioGRID) [PMID 21145461]; DAXX (IntAct/BioGRID) [PMID 24981860]; DDI2 (BioGRID) [PMID 26344197]; DDRGK1 (BioGRID) [PMID 32807901]; DPY30 (BioGRID) [PMID 24981860]; E2F4 (BioGRID) [PMID 35253629]; EGLN3 (BioGRID) [PMID 26972000]; EIF4G1 (BioGRID) [PMID 35831314].
HAT1 interacts with EP300 (BioGRID) [PMID 30110629, 33742100]; EPOP (IntAct/BioGRID) [PMID 27705803]; ESR1 (BioGRID) [PMID 23403292]; EZH2 (BioGRID) [PMID 34564701, 36517590]; FAM204A (BioGRID) [PMID 26472760]; FZR1 (BioGRID) [PMID 33306668]; G3BP1 (IntAct/BioGRID) [PMID 19615732]; GABARAP (IntAct) [PMID 20562859]; GATAD1 (BioGRID) [PMID 24981860]; GATAD2A (BioGRID) [PMID 24981860]; GATAD2B (BioGRID) [PMID 24981860]; H2AC20 (BioGRID) [PMID 9427644]; H2AX (IntAct/BioGRID) [PMID 20224553]; H3-3A (BioGRID) [PMID 14718166, 20504901, 24981860, 35831314]; H3-3B (BioGRID) [PMID 14718166, 20504901, 24981860, 35831314]; H3-4 (BioGRID) [PMID 20953179, 23281010]; H3C1 (IntAct/DIP/BioGRID) [PMID 14718166, 19410544, 19498464, 20080577, 20504901, 24981860 and 7 more]; H3C10 (IntAct/DIP/BioGRID) [PMID 14718166, 19410544, 19498464, 20080577, 20504901, 24981860 and 7 more]; H3C11 (IntAct/DIP/BioGRID) [PMID 14718166, 19410544, 19498464, 20080577, 20504901, 24981860 and 7 more]; H3C12 (IntAct/DIP/BioGRID) [PMID 14718166, 19410544, 19498464, 20080577, 20504901, 24981860 and 7 more]; H3C2 (IntAct/DIP/BioGRID) [PMID 14718166, 19410544, 19498464, 20080577, 20504901, 24981860 and 7 more]; H3C3 (IntAct/DIP/BioGRID) [PMID 14718166, 19410544, 19498464, 20080577, 20504901, 24981860 and 7 more]; H3C4 (IntAct/DIP/BioGRID) [PMID 14718166, 19410544, 19498464, 20080577, 20504901, 24981860 and 7 more]; H3C6 (IntAct/DIP/BioGRID) [PMID 14718166, 19410544, 19498464, 20080577, 20504901, 24981860 and 7 more]; H3C7 (IntAct/DIP/BioGRID) [PMID 14718166, 19410544, 19498464, 20080577, 20504901, 24981860 and 7 more].
HAT1 interacts with H3C8 (IntAct/DIP/BioGRID) [PMID 14718166, 19410544, 19498464, 20080577, 20504901, 24981860 and 7 more]; H4C1 (IntAct/DIP/BioGRID) [PMID 9427644, 19862764, 22228774, 22615379, 28514442, 29104064 and 2 more]; H4C11 (IntAct/DIP/BioGRID) [PMID 9427644, 19862764, 22228774, 22615379, 28514442, 29104064 and 2 more]; H4C12 (IntAct/DIP/BioGRID) [PMID 9427644, 19862764, 22228774, 22615379, 28514442, 29104064 and 2 more]; H4C13 (IntAct/DIP/BioGRID) [PMID 9427644, 19862764, 22228774, 22615379, 28514442, 29104064 and 2 more]; H4C14 (IntAct/DIP/BioGRID) [PMID 9427644, 19862764, 22228774, 22615379, 28514442, 29104064 and 2 more]; H4C15 (IntAct/DIP/BioGRID) [PMID 9427644, 19862764, 22228774, 22615379, 28514442, 29104064 and 2 more]; H4C16 (IntAct/DIP/BioGRID) [PMID 9427644, 19862764, 22228774, 22615379, 28514442, 29104064 and 2 more]; H4C2 (IntAct/DIP/BioGRID) [PMID 9427644, 19862764, 22228774, 22615379, 28514442, 29104064 and 2 more]; H4C3 (IntAct/DIP/BioGRID) [PMID 9427644, 19862764, 22228774, 22615379, 28514442, 29104064 and 2 more]; H4C4 (IntAct/DIP/BioGRID) [PMID 9427644, 19862764, 22228774, 22615379, 28514442, 29104064 and 2 more]; H4C5 (IntAct/DIP/BioGRID) [PMID 9427644, 19862764, 22228774, 22615379, 28514442, 29104064 and 2 more]; H4C6 (IntAct/DIP/BioGRID) [PMID 9427644, 19862764, 22228774, 22615379, 28514442, 29104064 and 2 more]; H4C8 (IntAct/DIP/BioGRID) [PMID 9427644, 19862764, 22228774, 22615379, 28514442, 29104064 and 2 more]; H4C9 (IntAct/DIP/BioGRID) [PMID 9427644, 19862764, 22228774, 22615379, 28514442, 29104064 and 2 more]; HELLS (BioGRID) [PMID 31417184]; HIRA (BioGRID) [PMID 24981860]; HMGA2 (BioGRID) [PMID 36835656]; HMGXB4 (BioGRID) [PMID 24981860]; HSCB (IntAct/BioGRID) [PMID 28380382]; HSPA1A (BioGRID) [PMID 22863883, 32687490]; HSPA1B (BioGRID) [PMID 22863883, 32687490]; HSPA5 (BioGRID) [PMID 35831314]; HSPA7 (BioGRID) [PMID 22863883, 32687490]; HSPA8 (BioGRID) [PMID 32687490].
HAT1 interacts with HSPH1 (BioGRID) [PMID 35831314]; HTR2B (IntAct/BioGRID) [PMID 28298427]; IFI16 (IntAct/BioGRID) [PMID 25665578]; IPO4 (BioGRID) [PMID 20953179, 35831314]; IRF7 (BioGRID) [PMID 35792897]; JUN (IntAct) [PMID 25609649]; KANK4 (IntAct/BioGRID) [PMID 32296183]; KAT6A (BioGRID) [PMID 36180891]; KIF4A (BioGRID) [PMID 35831314]; KIF5B (BioGRID) [PMID 35831314]; KLC1 (BioGRID) [PMID 35831314]; KLK3 (IntAct/BioGRID) [PMID 24981860]; LACC1 (IntAct) [PMID 27478939]; LARP7 (BioGRID) [PMID 35831314]; LIN37 (BioGRID) [PMID 24981860]; LIN9 (BioGRID) [PMID 24981860]; LMBR1L (BioGRID) [PMID 31073040]; LRPPRC (BioGRID) [PMID 35831314]; LRRK2 (IntAct) [PMID 31046837]; LSM4 (BioGRID) [PMID 27247266]; LUC7L3 (BioGRID) [PMID 35831314]; MAP2K3 (IntAct/BioGRID) [PMID 31980649]; MBD2 (BioGRID) [PMID 24981860]; MBD3 (BioGRID) [PMID 24981860]; MEOX2 (IntAct/BioGRID) [PMID 25416956, 32296183].
HAT1 interacts with MORN5 (IntAct/BioGRID) [PMID 32296183]; MRE11 (BioGRID) [PMID 30179224]; MSMB (IntAct/BioGRID) [PMID 24981860]; MTA1 (BioGRID) [PMID 24981860]; MTA2 (BioGRID) [PMID 24981860]; MTA3 (BioGRID) [PMID 24981860]; MYBL2 (BioGRID) [PMID 24981860]; MYC (BioGRID) [PMID 36424410]; NASP (IntAct/DIP/BioGRID) [PMID 20080577, 24981860, 26496610, 35831314]; NCF1 (IntAct/BioGRID) [PMID 30833792]; NCL (BioGRID) [PMID 35831314]; NEK4 (IntAct/BioGRID) [PMID 25798074]; NMD3 (BioGRID) [PMID 35271311]; NR2C2 (BioGRID) [PMID 30463901]; NRBP1 (BioGRID) [PMID 35831314]; NTRK1 (BioGRID) [PMID 25921289]; PARP1 (DIP/BioGRID) [PMID 20080577, 35013556]; PHB1 (BioGRID) [PMID 27025967]; PHF1 (BioGRID) [PMID 24981860]; PIP4K2C (BioGRID) [PMID 35831314]; PLEKHA4 (BioGRID) [PMID 31091453]; PPFIA1 (BioGRID) [PMID 35831314]; PRKAA2 (BioGRID) [PMID 28143904]; PRKDC (DIP) [PMID 20080577]; PRKN (BioGRID) [PMID 35256949, 35509820].
HAT1 interacts with PWWP2A (BioGRID) [PMID 24981860]; PYHIN1 (BioGRID) [PMID 25665578]; RBBP4 (IntAct/DIP/BioGRID) [PMID 20080577, 24981860, 25416956, 26344197, 33961781, 35831314 and 1 more]; RBBP7 (IntAct/DIP/BioGRID) [PMID 20080577, 20953179, 22939629, 24981860, 26186194, 26344197 and 5 more]; RBM39 (BioGRID) [PMID 28302793]; RECQL4 (BioGRID) [PMID 29229926]; REL (IntAct/BioGRID) [PMID 25416956, 32296183]; RHOBTB1 (BioGRID) [PMID 31871319]; RICTOR (BioGRID) [PMID 35973513]; RIMOC1 (BioGRID) [PMID 26344197]; RNF113A (BioGRID) [PMID 35819319]; RNF4 (BioGRID) [PMID 29180619]; RNF43 (BioGRID) [PMID 35676246]; RNH1 (BioGRID) [PMID 35831314]; RPS6KB2 (BioGRID) [PMID 25324306]; RSAD2 (BioGRID) [PMID 31812350]; RUFY1 (BioGRID) [PMID 36282215]; SAP130 (BioGRID) [PMID 24981860]; SAP30 (BioGRID) [PMID 24981860]; SEH1L (IntAct/BioGRID) [PMID 24981860]; SEMG1 (IntAct/BioGRID) [PMID 24981860]; SEMG2 (IntAct/BioGRID) [PMID 24981860]; SHPRH (BioGRID) [PMID 24981860]; SIN3A (BioGRID) [PMID 24981860]; SLC15A4 (IntAct) [PMID 32433612].
HAT1 interacts with SLC16A11 (IntAct) [PMID 28666119]; SLK (BioGRID) [PMID 35831314]; SMAD7 (HPRD) [PMID 12408818]; SMARCA1 (BioGRID) [PMID 24981860]; SNAPC1 (IntAct/BioGRID) [PMID 32296183]; SNCA (BioGRID) [PMID 36634849]; SNF8 (BioGRID) [PMID 26344197]; SPRTN (BioGRID) [PMID 33567341]; ST13 (BioGRID) [PMID 35831314]; STAU1 (BioGRID) [PMID 30948266]; STEEP1 (IntAct/BioGRID) [PMID 32296183]; STIP1 (BioGRID) [PMID 33239621]; STK3 (BioGRID) [PMID 35831314]; SUDS3 (BioGRID) [PMID 24981860]; TCF4 (IntAct/BioGRID) [PMID 25416956]; TEPSIN (IntAct/BioGRID) [PMID 32296183]; TGM2 (BioGRID) [PMID 35831314]; TIPARP (BioGRID) [PMID 35439318]; TLK2 (BioGRID) [PMID 24981860]; TLN2 (BioGRID) [PMID 26344197]; TNFAIP1 (IntAct/BioGRID) [PMID 25416956]; TP53BP1 (BioGRID) [PMID 22990118]; TRIB3 (IntAct/BioGRID) [PMID 32296183]; TRIM14 (BioGRID) [PMID 29053956]; TRIM21 (BioGRID) [PMID 35770730].
HAT1 interacts with TRIM28 (BioGRID) [PMID 29955894]; TRIM67 (BioGRID) [PMID 36215168]; TTC4 (BioGRID) [PMID 26344197]; TUBA1B (IntAct/BioGRID) [PMID 24981860]; TULP3 (BioGRID) [PMID 33187986]; UBE2A (IntAct) [PMID 19549727]; UBE3A (BioGRID) [PMID 29511261, 35831314]; UBN1 (BioGRID) [PMID 24981860]; UBN2 (BioGRID) [PMID 24981860]; UNK (BioGRID) [PMID 25737280]; USP14 (BioGRID) [PMID 30425250]; VIRMA (BioGRID) [PMID 29507755]; VPS29 (BioGRID) [PMID 26344197]; VTN (IntAct/BioGRID) [PMID 28514442, 33961781]; WWOX (BioGRID) [PMID 30619736]; XPO7 (IntAct) [PMID 29748336]; XRCC5 (DIP) [PMID 20080577]; XRCC6 (DIP/BioGRID) [PMID 20080577, 30585729]; YWHAB (BioGRID) [PMID 35831314]; YWHAQ (BioGRID) [PMID 15161933]; YWHAZ (IntAct) [PMID 15161933]; ZDHHC5 (IntAct) [PMID 31402609]; ZGPAT (BioGRID) [PMID 24116224]; ZNF512B (BioGRID) [PMID 24981860, 33961781]; ZRANB1 (BioGRID) [PMID 35944360].
HAT1 interacts with ZSCAN4 (IntAct/BioGRID) [PMID 32296183].
HAT1 is in a complex with ASF1A (CORUM) [PMID 14718166]; ASF1B (CORUM) [PMID 14718166]; CHAF1A (CORUM) [PMID 14718166]; CHAF1B (CORUM) [PMID 14718166]; H3-3A (CORUM) [PMID 14718166]; H3-3B (CORUM) [PMID 14718166]; H3C1 (CORUM) [PMID 14718166]; H3C10 (CORUM) [PMID 14718166]; H3C11 (CORUM) [PMID 14718166]; H3C12 (CORUM) [PMID 14718166]; H3C2 (CORUM) [PMID 14718166]; H3C3 (CORUM) [PMID 14718166]; H3C4 (CORUM) [PMID 14718166]; H3C6 (CORUM) [PMID 14718166]; H3C7 (CORUM) [PMID 14718166]; H3C8 (CORUM) [PMID 14718166]; H4C1 (CORUM) [PMID 14718166]; H4C11 (CORUM) [PMID 14718166]; H4C12 (CORUM) [PMID 14718166]; H4C13 (CORUM) [PMID 14718166]; H4C14 (CORUM) [PMID 14718166]; H4C15 (CORUM) [PMID 14718166]; H4C16 (CORUM) [PMID 14718166]; H4C2 (CORUM) [PMID 14718166]; H4C3 (CORUM) [PMID 14718166].
HAT1 is in a complex with H4C4 (CORUM) [PMID 14718166]; H4C5 (CORUM) [PMID 14718166]; H4C6 (CORUM) [PMID 14718166]; H4C8 (CORUM) [PMID 14718166]; H4C9 (CORUM) [PMID 14718166]; HIRA (CORUM) [PMID 14718166]; IPO4 (CORUM) [PMID 14718166]; NASP (CORUM) [PMID 14718166]; RBBP4 (CORUM) [PMID 14718166].